Relations of Homo sapiens TSPY1 in curated interaction databases, through Pathway Commons

TSPY1 interacts with AR (DIP) [PMID 21041627]; C8orf33 (BioGRID) [PMID 33961781]; CDC7 (BioGRID) [PMID 32296183]; CSNK2A1 (BioGRID/HPRD) [PMID 16426576]; DPY30 (BioGRID) [PMID 32296183]; EEF1A1 (IntAct/HPRD) [PMID 18649364]; EEF1A2 (HPRD) [PMID 18649364]; H2AC20 (BioGRID) [PMID 16996029]; H2BC21 (BioGRID) [PMID 16996029]; TP53 (BioGRID) [PMID 29748603]; TSPY8 (BioGRID) [PMID 33961781]; TSPYL5 (BioGRID) [PMID 29748603]; USP7 (BioGRID) [PMID 29748603]; WDR54 (BioGRID) [PMID 33961781]; XAF1 (BioGRID) [PMID 33961781].
TSPY1 is in a complex with TP53 (CORUM) [PMID 29748603]; TSPYL5 (CORUM) [PMID 29748603]; USP7 (CORUM) [PMID 29748603].